Organism: Homo sapiens
Source: Enrichr library Reactome Pathways 2024
Set type: genes taking part in a curated pathway
Resource: https://reactome.org/download-data

Genes (312):
YY1, ERCC3, RAD9A, H4C1, POLN, XRCC5, GPS1, SEM1, NBN, CENPS, PCNA, MSH3, USP7, TFPT, STRA13, COPS7A, ATM, RNF8, RAD1, TERF2IP, RHNO1, TOP3A, FEN1, CHEK2, FIGNL1,
ABRAXAS1, KAT5, RNF4, PPP5C, RAD51B, MUTYH, HUS1, APEX1, MNAT1, EXO1, ACTR5, AQR, FANCI, PALB2, PCLAF, DCLRE1B, ABL1, ASCC1, ADPRS, ACD, XPC, ATR, RTEL1, FANCB, ISG15,
INO80C, FAAP24, UBC, EME1, RFC2, MLH1, H2AZ2, RBBP8, XRCC1, RAD51C, ATRIP, RFC5, POT1, XRCC4, BABAM2, WDR48, USP43, NEIL1, PIAS3, H2BC15, DNA2, BARD1, H2AJ, TERF2, H2BC3,
LIG1, COPS2, GTF2H4, H2BC26, FANCG, TERF1, POLH, ALKBH3, FTO, POLL, KDM4A, POLR2J, SUMO2, COPS5, NSD2, KDM4B, POLE4, NFRKB, RUVBL1, RNF111, GTF2H3, CHEK1, POLR2K, RPA1, MAPK8,
MDC1, DDB2, H2BC21, SMUG1, COPS7B, POLB, FANCE, RNF168, TDP2, RAD9B, SLX1A, COPS8, PPIE, PIAS4, UBE2L6, POLI, XRCC6, POLR2L, H2BC14, BRCA2, UNG, RAD51AP1, XPA, ACTL6A, GTF2H1,
UBA7, UBE2V2, RAD50, TDP1, ERCC6, PARP2, REV3L, POLR2I, FANCD2, PNKP, SMARCA5, USP45, H2BC13, PRPF19, CUL4A, TIMELESS, POLR2E, UVSSA, ZNF830, MSH2, H2BC4, PRKDC, FAAP20, WRN, BAZ1B,
UBB, MAD2L2, GTF2H2, CDK7, FANCF, XAB2, POLD4, POLR2C, FANCA, RMI1, ISY1, FANCC, H2BC12, DCLRE1A, NEIL2, CCNH, VCP, CCNA1, EME2, H2AC18, RFC1, SPRTN, EYA3, PARP1, POLM,
H2AC20, RMI2, CETN2, SUMO3, RAD23A, UBE2T, ALKBH2, POLR2A, UIMC1, MBD4, ASCC3, EYA1, H2BC5, PMS2, CHD1L, POLR2H, FAAP100, POLD2, RIF1, MPG, CCNA2, SIRT6, COPS4, ERCC1, CLSPN,
TDG, DDB1, ERCC2, USP10, ACTR8, COPS6, TP53, LIG4, TRIM25, UBE2N, XRCC3, INO80E, POLQ, PPP4C, OGG1, UBE2B, REV1, KPNA2, TINF2, BRIP1, RPA3, USP1, DCLRE1C, RAD18, H2BC12L,
MRE11, NTHL1, PIAS1, FAN1, INO80B, POLK, BABAM1, RPS27A, PPP4R2, H2BC11, SLX4, INO80, H2AC6, TIPIN, BAP1, H2AC14, POLE2, EYA2, NPLOC4, FANCL, SUMO1, XRCC2, RPA2, POLR2D, MUS81,
RFC4, POLR2F, MCRS1, H2BC9, POLE3, H2BC17, POLD1, BRCA1, NEIL3, FIRRM, RCHY1, FANCM, ELL, HERC2, LIG3, POLE, MGMT, COPS3, POLR2B, H2AB1, PARG, ERCC5, H2AX, RAD51D, RBX1,
NHEJ1, ALKBH5, ACTB, ASCC2, UBA52, ERCC4, RAD52, UFD1, CDK2, TOPBP1, BLM, ERCC8, TCEA1, H2AC4, POLR2G, MSH6, TP53BP1, SPIDR, UBXN1, GEN1, POLD3, BRCC3, DTL, RAD17, GTF2H5,
CUL4B, PAXIP1, EYA4, RAD51, UBE2I, H2AC7, H2BC1, RFC3, H3-4, APBB1, RAD23B, INO80D

Set: DNA Repair
